microRNA set: Chd7
Species: Mus musculus
Database: miEAA, TransmiR Transcription factors precursor

microRNAs (1):
- mmu-mir-101c
